# establishment of meiotic spindle localization

Organism: Canis lupus familiaris
Source: Gene Ontology annotations
Aspect: biological process
Evidence codes: IBA biological aspect of ancestor; IEA electronic annotation

The cell cycle process in which the directed movement of the meiotic spindle to a specific location in the cell occurs.

Genes annotated directly (4):
- ASPM (assembly factor for spindle microtubules): involved in, IBA; IEA
- SPATA17 (spermatogenesis associated 17): involved in, IEA
- SPIRE1 (spire type actin nucleation factor 1): involved in, IBA; IEA
- SPIRE2 (spire type actin nucleation factor 2): involved in, IBA; IEA

Further genes annotated to more specific terms (1):
MOS

Identifier: GO:0051295
Synonyms: establishment of meiotic spindle localisation; meiotic spindle positioning; spindle positioning involved in meiotic cell cycle
Parent terms: is a establishment of spindle localization; is a meiotic cell cycle process
Child terms with annotated genes: establishment of meiotic spindle orientation (1)
